# autosomal dominant nonsyndromic deafness 25

Organism: Rattus norvegicus
Source: Rat Genome Database disease ontology annotations
Evidence codes: ISO sequence orthology; ISS sequence or structural similarity

An autosomal dominant nonsyndromic deafness that is characterized by postlingual onset in the second-sixth decade of life with high frequency progressive hearing loss and has material basis in mutation in the SLC17A8 gene on chromosome 12q23.

Genes annotated directly (2):
- Slc17a8 (solute carrier family 17 member 8): ISO from CTD; ISO from OMIM; ISO from ClinVar PMID:23967202; 1 more
- Trpv4 (transient receptor potential cation channel, subfamily V, member 4): ISS from MouseDO

Identifier: DOID:0110555
Synonyms: autosomal dominant deafness 25; AUTOSOMAL DOMINANT NONSYNDROMIC HEARING LOSS 25; DFNA25; SLC17A8-RELATED CONDITION
Parent terms: is a autosomal dominant nonsyndromic deafness
